Organism: Homo sapiens
Source: Human Phenotype Ontology gene annotations

Genes with this phenotype in their diseases (3):
- JPH3 (junctophilin 3): Huntington disease-like 2 (OMIM:606438, 1/1)
- FTL (ferritin light chain): neuroferritinopathy (OMIM:606159); Neuroferritinopathy (ORPHA:157846, very rare)
- NOTCH3 (notch receptor 3): cerebral arteriopathy, autosomal dominant, with subcortical infarcts and leukoencephalopathy, type 1 (OMIM:125310)

Phenotype: Subcortical dementia
A particular type of dementia characterized by a pattern of mental defects consisting prominently of forgetfulness, slowness of thought processes, and personality or mood change.
Identifier: HP:0007123
Parent terms: is a Dementia
